Organism: Mus musculus
Source: Gene Ontology annotations
Aspect: biological process
Evidence codes: IEA electronic annotation; IMP mutant phenotype; ISO sequence orthology; ISS sequence or structural similarity

Genes annotated directly (7):
- Mlip (muscular LMNA-interacting protein): involved in, IMP PMID:26359501; IMP PMID:26436652
- Pparg (peroxisome proliferator activated receptor gamma): acts upstream of or within, ISO
- Atp2b4 (ATPase, Ca++ transporting, plasma membrane 4): involved in, IMP PMID:19287093; IEA; ISO
- Errfi1 (ERBB receptor feedback inhibitor 1): involved in, ISO; IEA
- Lmna (lamin A): involved in, IMP PMID:26436652
- Smad3 (SMAD family member 3): involved in, ISO; IEA
- Foxo1 (forkhead box O1): involved in, ISS; ISO; IEA

GO term: negative regulation of cardiac muscle hypertrophy in response to stress
Any process that stops, prevents or reduces the frequency, rate or extent of cardiac muscle hypertrophy in response to stress.
Identifier: GO:1903243
Synonyms: down regulation of cardiac muscle hypertrophy in response to stress; down-regulation of cardiac muscle hypertrophy in response to stress; downregulation of cardiac muscle hypertrophy in response to stress
Parent terms: is a negative regulation of cardiac muscle hypertrophy; is a negative regulation of cardiac muscle adaptation; is a regulation of cardiac muscle hypertrophy in response to stress
Regulates: negatively regulates cardiac muscle hypertrophy in response to stress
